# Miglustat

Organism: Homo sapiens
Source: DSigDB
Evidence: text mining of abstracts

Genes named with it (5):
- GBA1 (glucosylceramidase beta 1): PMID 21988669, 21988669, 21978771, 22429443, 22429443, 20934891
- GBA2 (glucosylceramidase beta 2): PMID 23880767, 22366055, 22366055, 21738789, 21738789
- NPC1 (NPC intracellular cholesterol transporter 1): PMID 22676771, 25071864, 24487591, 24487591, 23791309, 24343124
- NPC2 (NPC intracellular cholesterol transporter 2): PMID 22676771, 25071864, 24487591, 23791309, 24631719, 22366055
- UGCG (UDP-glucose ceramide glucosyltransferase): PMID 22892202, 22918683, 23430872, 24343124, 24900342, 22366055
